Organism: Bos taurus
Source: Gene Ontology annotations
Aspect: molecular function
Evidence codes: IBA biological aspect of ancestor; IEA electronic annotation

Genes annotated directly (3):
- A0A3Q1LM71: enables, IEA; IBA
- PTS: enables, IEA; IBA
- A0A3Q1MA59: enables, IEA; IBA

GO term: 6-pyruvoyltetrahydropterin synthase activity
Catalysis of the reaction: 7,8-dihydroneopterin 3'-triphosphate = 6-pyruvoyl-5,6,7,8-tetrahydropterin + H+ + triphosphate.
Identifier: GO:0003874
Parent terms: is a carbon-oxygen lyase activity, acting on phosphates
